# Whole Blood Male 70-79

Organism: Homo sapiens
Source: Enrichr library GTEx Tissues V8 2023
Set type: genes expressed above or below average in a tissue or tissue sample
Resource: https://gtexportal.org/home/

Up-regulated or higher (100):
- CCL5 (C-C motif chemokine ligand 5)
- MFSD2B (MFSD2 lysolipid transporter B, sphingolipid)
- MPO (myeloperoxidase)
- R3HDM4 (R3H domain containing 4)
- AHSP (alpha hemoglobin stabilizing protein)
- LCP2 (lymphocyte cytosolic protein 2)
- ALAS2 (5'-aminolevulinate synthase 2)
- SLA2 (Src like adaptor 2)
- SLC25A39 (solute carrier family 25 member 39)
- HBM (hemoglobin subunit mu)
- ADIPOR1 (adiponectin receptor 1)
- C5AR1 (complement C5a receptor 1)
- KIR3DL1 (killer cell immunoglobulin like receptor, three Ig domains and long cytoplasmic tail 1)
- RELT (RELT TNF receptor)
- OR51B6 (olfactory receptor family 51 subfamily B member 6)
- HBA2 (hemoglobin subunit alpha 2)
- SLC25A37 (solute carrier family 25 member 37)
- HBA1 (hemoglobin subunit alpha 1)
- GZMB (granzyme B)
- CTSG (cathepsin G)
- UBA52 (ubiquitin A-52 residue ribosomal protein fusion product 1)
- FCAR (Fc alpha receptor)
- PLAUR (plasminogen activator, urokinase receptor)
- FCN1 (ficolin 1)
- GYPC (glycophorin C (Gerbich blood group))
- BPI (bactericidal permeability increasing protein)
- OSM (oncostatin M)
- GNLY (granulysin)
- MIMS2 (mitochondrial inner membrane structural 2)
- KIR2DL3 (killer cell immunoglobulin like receptor, two Ig domains and long cytoplasmic tail 3)
- AZU1 (azurocidin 1)
- CD300C (CD300c molecule)
- RBM38 (RNA binding motif protein 38)
- PRSS57 (serine protease 57)
- SLC2A3 (solute carrier family 2 member 3)
- GATA1 (GATA binding protein 1)
- PLEK (pleckstrin)
- FBXO7 (F-box protein 7)
- ARRB2 (arrestin beta 2)
- CD247 (CD247 molecule)
- DCAF12 (DDB1 and CUL4 associated factor 12)
- EPB42 (erythrocyte membrane protein band 4.2)
- OR52E1 (olfactory receptor family 52 subfamily E member 1 (gene/pseudogene))
- NKG7 (natural killer cell granule protein 7)
- RHOG (ras homolog family member G)
- CARD19 (caspase recruitment domain family member 19)
- PRTN3 (proteinase 3)
- FMNL1 (formin like 1)
- CD300LB (CD300 molecule like family member b)
- HBD (hemoglobin subunit delta)
- CYTIP (cytohesin 1 interacting protein)
- HBG2 (hemoglobin subunit gamma 2)
- OR2W3 (olfactory receptor family 2 subfamily W member 3)
- IFIT1B (interferon induced protein with tetratricopeptide repeats 1B)
- MXD1 (MAX dimerization protein 1)
- FKBP8 (FKBP prolyl isomerase 8)
- ELANE (elastase, neutrophil expressed)
- TRIM58 (tripartite motif containing 58)
- TREM1 (triggering receptor expressed on myeloid cells 1)
- ADGRG3 (adhesion G protein-coupled receptor G3)
- MPP1 (MAGUK p55 scaffold protein 1)
- CTSW (cathepsin W)
- HBQ1 (hemoglobin subunit theta 1)
- CR1L (complement C3b/C4b receptor 1 like)
- CEACAM8 (CEA cell adhesion molecule 8)
- HCAR3 (hydroxycarboxylic acid receptor 3)
- CD300E (CD300e molecule)
- OR52B2 (olfactory receptor family 52 subfamily B member 2)
- HCAR2 (hydroxycarboxylic acid receptor 2)
- C9orf78 (chromosome 9 open reading frame 78)
- NLRP3 (NLR family pyrin domain containing 3)
- RNF10 (ring finger protein 10)
- NFKBID (NFKB inhibitor delta)
- CD7 (CD7 molecule)
- RHD (Rh blood group D antigen)
- GTPBP1 (GTP binding protein 1)
- TRIM10 (tripartite motif containing 10)
- KLF1 (KLF transcription factor 1)
- BPGM (bisphosphoglycerate mutase)
- SLC4A1 (solute carrier family 4 member 1 (Diego blood group))
- SYTL3 (synaptotagmin like 3)
- STRADB (STE20 related adaptor beta)
- TNFRSF1B (TNF receptor superfamily member 1B)
- HBB (hemoglobin subunit beta)
- CD300A (CD300a molecule)
- CDKN2D (cyclin dependent kinase inhibitor 2D)
- GYPB (glycophorin B (MNS blood group))
- NINJ1 (ninjurin 1)
- SH2D2A (SH2 domain containing 2A)
- PF4 (platelet factor 4)
- SMIM1 (small integral membrane protein 1 (Vel blood group))
- NPRL3 (NPR3 like, GATOR1 complex subunit)
- IFI30 (IFI30 lysosomal thiol reductase)
- TSPO2 (translocator protein 2)
- CXCR4 (C-X-C motif chemokine receptor 4)
- HBG1 (hemoglobin subunit gamma 1)
- GFI1B (growth factor independent 1B transcriptional repressor)
- DHX34 (DExH-box helicase 34)
- LSP1 (lymphocyte specific protein 1)
- PHOSPHO1 (phosphoethanolamine/phosphocholine phosphatase 1)
